Organism: Xenopus tropicalis
Source: Gene Ontology annotations
Aspect: molecular function
Evidence codes: IBA biological aspect of ancestor; IEA electronic annotation

Genes annotated directly (1):
- nudt4 (nudix hydrolase 4): enables, IEA; IBA

GO term: diphosphoinositol-polyphosphate diphosphatase activity
Catalysis of the reaction: diphospho-1D-myo-inositol polyphosphate + H2O = 1D-myo-inositol polyphosphate + phosphate.
Identifier: GO:0008486
Synonyms: diphospho-myo-inositol-polyphosphate diphosphohydrolase activity; diphosphoinositol polyphosphate phosphohydrolase activity; diphosphoinositol-polyphosphate phosphohydrolase activity
Parent terms: is a pyrophosphatase activity
